Alkylating Agents
Homo sapiens, Harmonizome dataset CTD Gene-Chemical Interactions

Highly reactive chemical that introduces alkyl radicals into biologically active molecules and thereby prevents their proper functioning. It could be used as an antineoplastic agent, but it might be very toxic, with carcinogenic, mutagenic, teratogenic, and immunosuppressant actions. It could also be used as a component of poison gases. (Chemical Entities of Biological Interest Ontology, CHEBI_22333)

Link: http://ctdbase.org/detail.go?type=chem&acc=D000477
Set type: chemical
Association: gene-chemical associations by manual literature curation
Measurement: association by literature curation

Genes (4):
GSTA3, MGMT, GSTP1, ABCC2
